Organism: Homo sapiens
Source: Harmonizome dataset HPO Gene-Disease Associations
Set type: phenotype
Association: gene-phenotype associations by mapping disease genes to disease phenotypes
Measurement: association by data aggregation

Genes (5):
GDF5, IHH, NOG, PTDSS1, TFAP2B

Gene list: synostosis involving bones of the fingers
An abnormal union between bones or parts of bones of the fingers. The synonymous term symphalangism of the hand may be translated as fusions of bones of varying digree, that involve at least one phalangeal bone of the hand. If bony fusions are revered to as Symphalangism the fusion occurs in a proximo-distal axis. Fusions of bones of the fingers in a radio-ulnar axis are refered to as bony Syndactyly. (Human Phenotype Ontology, HP_0009700)
Link: http://compbio.charite.de/hpoweb/showterm?id=HP:0009700
